# PDE1A

Organism: Homo sapiens
Source: Harmonizome dataset Pathway Commons Protein-Protein Interactions
Set type: interacting protein
Association: protein-protein associations from low-throughput or high-throughput protein-protein interaction data
Measurement: association by data aggregation

phosphodiesterase 1A, calmodulin-dependent. Cyclic nucleotide phosphodiesterases (PDEs) play a role in signal transduction by regulating intracellular cyclic nucleotide concentrations through hydrolysis of cAMP and/or cGMP to their respective nucleoside 5-prime monophosphates. Members of the PDE1 family, such as PDE1A, are Ca(2+)/calmodulin (see CALM1; MIM 114180)-dependent PDEs (CaM-PDEs) that are activated by calmodulin in the presence of Ca(2+) (Michibata et al., 2001 [PubMed 11342109]; Fidock et al., 2002 [PubMed 11747989]).[supplied by OMIM, Oct 2009] (NCBI Entrez Gene Database, 5136)

Genes (6):
- APOA1 (apolipoprotein A1)
- APP (amyloid beta precursor protein)
- CALM1 (calmodulin 1)
- PPAT (phosphoribosyl pyrophosphate amidotransferase)
- UBC (ubiquitin C)
- YWHAZ (tyrosine 3-monooxygenase/tryptophan 5-monooxygenase activation protein zeta)

Link: http://www.ncbi.nlm.nih.gov/gene/5136
